Relations of Homo sapiens CMKLR2 in curated interaction databases, through Pathway Commons

CMKLR2 interacts with GNAI1 (HPRD) [PMID 14530282]; PDGFRB (IntAct) [PMID 31585087]; PIK3R1 (IntAct) [PMID 31585087]; STAT5A (IntAct) [PMID 31585087]; TNS3 (IntAct) [PMID 31585087]; TPST1 (HPRD) [PMID 17558413]; TPST2 (HPRD) [PMID 17558413]; TXK (IntAct) [PMID 31585087]; TYK2 (IntAct) [PMID 31585087]; ZAP70 (IntAct) [PMID 31585087].